vertebra 1
Danio rerio, ZFIN single-gene phenotypes, by affected structure or process

Vertebra that is posteriorly adjacent to the neurocranium.

Identifier: ZFA:0001167
Synonyms: cervical vertebra 1
Parent terms: is a Weberian vertebra
Child terms with annotated genes: scaphium (2)
Aspect: zebrafish anatomy

Genes whose perturbation gives this phenotype (3):
- hmx1 (H6 family homeobox 1): (mineralized) hmx1<iro3/iro3> ZDB-PUB-220413-4; (mineralized) hmx1<iro2/iro2> ZDB-PUB-220413-4
- nkx3-2 (NK3 homeobox 2): (absence of anatomical entity) nkx3-2<uu2803/uu2803>; ba2Tg (AB) ZDB-PUB-210820-6
- adrb3b (adrenoceptor beta 3b): (malformed) WT + MO1-adrb3b ZDB-PUB-090629-12

Further genes annotated to more specific terms (1):
- fgfr3 (fibroblast growth factor receptor 3)
